# negative regulation of osteoblast proliferation (GO:0033689)

Organism: Homo sapiens
Source: miEAA, GO Annotations indirect mature

microRNAs (130):
hsa-miR-15b-5p hsa-miR-6791-5p hsa-miR-6734-3p hsa-miR-519d-5p hsa-miR-3156-3p hsa-miR-6867-5p hsa-let-7f-1-3p hsa-miR-300 hsa-miR-6763-5p hsa-miR-7161-5p hsa-miR-7158-5p hsa-miR-4762-5p hsa-miR-6852-5p hsa-miR-7160-5p hsa-miR-3166 hsa-miR-124-3p hsa-miR-203a-3p hsa-miR-1295b-3p hsa-miR-127-3p hsa-miR-10a-5p hsa-miR-7153-5p hsa-miR-6894-5p hsa-miR-3175 hsa-miR-3127-3p hsa-miR-7112-5p
hsa-miR-6832-5p hsa-miR-650 hsa-miR-4778-3p hsa-miR-1260a hsa-miR-98-3p hsa-miR-1252-3p hsa-miR-6772-3p hsa-miR-513a-3p hsa-miR-146a-5p hsa-miR-9-5p hsa-miR-574-5p hsa-miR-4659b-3p hsa-miR-7154-3p hsa-miR-6808-5p hsa-miR-27a-3p hsa-miR-4478 hsa-miR-511-3p hsa-miR-3606-3p hsa-miR-4652-3p hsa-miR-4769-3p hsa-miR-4649-3p hsa-miR-375-3p hsa-miR-4667-5p hsa-miR-10b-5p hsa-miR-27a-5p
hsa-miR-6740-5p hsa-miR-3646 hsa-miR-6880-5p hsa-miR-206 hsa-miR-582-3p hsa-miR-4698 hsa-miR-1260b hsa-miR-3929 hsa-miR-34b-3p hsa-miR-5196-3p hsa-miR-4659a-3p hsa-miR-381-3p hsa-miR-100-3p hsa-miR-603 hsa-miR-744-5p hsa-miR-877-5p hsa-miR-3612 hsa-miR-766-5p hsa-miR-1343-5p hsa-miR-188-3p hsa-miR-15a-5p hsa-miR-2278 hsa-miR-8485 hsa-miR-504-5p hsa-miR-196a-3p
hsa-miR-513c-3p hsa-miR-6501-3p hsa-miR-4743-3p hsa-miR-548az-5p hsa-miR-202-5p hsa-miR-3148 hsa-miR-6825-5p hsa-miR-8089 hsa-miR-485-5p hsa-miR-6832-3p hsa-miR-939-5p hsa-miR-510-5p hsa-miR-8063 hsa-miR-4795-3p hsa-miR-4282 hsa-miR-765 hsa-miR-548u hsa-miR-6828-5p hsa-miR-214-3p hsa-miR-6511a-5p hsa-miR-6893-5p hsa-miR-6756-3p hsa-miR-4292 hsa-miR-4700-5p hsa-let-7a-3p
hsa-miR-548t-5p hsa-miR-4768-3p hsa-miR-4666a-3p hsa-miR-495-5p hsa-miR-1324 hsa-miR-1910-3p hsa-miR-543 hsa-miR-6500-3p hsa-miR-4695-5p hsa-miR-1827 hsa-miR-6884-5p hsa-miR-6878-5p hsa-miR-3165 hsa-miR-328-3p hsa-miR-3614-5p hsa-miR-335-5p hsa-miR-665 hsa-miR-4722-5p hsa-miR-3664-3p hsa-miR-298 hsa-miR-8071 hsa-miR-3150a-3p hsa-miR-7847-3p hsa-miR-5586-5p hsa-miR-3667-3p
hsa-miR-146b-5p hsa-let-7b-3p hsa-miR-4524b-3p hsa-miR-4433a-3p hsa-miR-940
